Organism: Mus musculus
Source: MSigDB 2026.2.Mm, Mammalian Phenotype Ontology

Members (12):
Ret, Bicc1, Zmym2, Pax2, Vegfa, Spry1, Ptgs2, Pbx1, Bcl2, Slit2, Bmp4, Foxd1

Gene set: MP_ABNORMAL_NEPHROGENIC_ZONE_MORPHOLOGY
any structural anomaly in the region found at the periphery of the developing metanephros within which the metanephric mesenchyme aggregates around the tips of the ureteric tree to form the nephrons; in rodents including mice, this region normally disappears within the first postnatal week when nephrogenesis ceases and only mature nephrons are present; in humans, it is lost by 36 weeks of gestation
Exact source: MP:0011334
